Organism: Homo sapiens
Source: Harmonizome dataset Pathway Commons Protein-Protein Interactions
Set type: interacting protein
Association: protein-protein associations from low-throughput or high-throughput protein-protein interaction data
Measurement: association by data aggregation

Genes (22):
- NCOR2 (nuclear receptor corepressor 2)
- NCOR1 (nuclear receptor corepressor 1)
- CLOCK (clock circadian regulator)
- C1D (C1D nuclear receptor corepressor)
- HNF1A (HNF1 homeobox A)
- NR2E3 (nuclear receptor subfamily 2 group E member 3)
- GSK3B (glycogen synthase kinase 3 beta)
- MYCBP2 (MYC binding protein 2)
- MYC (MYC proto-oncogene, bHLH transcription factor)
- RPS27A (ribosomal protein S27a)
- KIF22 (kinesin family member 22)
- BMAL1 (basic helix-loop-helix ARNT like 1)
- HUWE1 (HECT, UBA and WWE domain containing E3 ubiquitin protein ligase 1)
- UBC (ubiquitin C)
- MAX (MYC associated transcriptional regulator X)
- INPP1 (inositol polyphosphate-1-phosphatase)
- HNF4A (hepatocyte nuclear factor 4 alpha)
- NR1D2 (nuclear receptor subfamily 1 group D member 2)
- APP (amyloid beta precursor protein)
- PKM (pyruvate kinase M1/2)
- HDAC3 (histone deacetylase 3)
- NRF1 (nuclear respiratory factor 1)

Gene list: NR1D1
nuclear receptor subfamily 1, group D, member 1. This gene encodes a transcription factor that is a member of the nuclear receptor subfamily 1. The encoded protein is a ligand-sensitive transcription factor that negatively regulates the expression of core clock proteins. In particular this protein represses the circadian clock transcription factor aryl hydrocarbon receptor nuclear translocator-like protein 1 (ARNTL). This protein may also be involved in regulating genes that function in metabolic, inflammatory and cardiovascular processes. [provided by RefSeq, Jan 2013] (NCBI Entrez Gene Database, 9572)
Link: http://www.ncbi.nlm.nih.gov/gene/9572
